Organism: Homo sapiens
Source: Gene Ontology annotations
Aspect: cellular component
Evidence codes: IBA biological aspect of ancestor; IDA direct assay; IEA electronic annotation; TAS traceable author statement

Genes annotated directly (12):
- BAG3 (BAG cochaperone 3): located in, TAS PMID:21681022
- EPS15 (epidermal growth factor receptor pathway substrate 15): located in, IDA PMID:16159959
- HDAC6 (histone deacetylase 6): located in, IDA PMID:14675537; TAS (adjacent to nuclear membrane) PMID:19457097
- HSPA1A (heat shock protein family A (Hsp70) member 1A): located in, IDA PMID:15885686; IEA
- HSPA1B (heat shock protein family A (Hsp70) member 1B): located in, IDA PMID:15885686; IEA
- PRKN (parkin RBR E3 ubiquitin protein ligase): located in, IDA PMID:14645198
- PSEN1 (presenilin 1): located in, IDA PMID:21143716
- RNF32 (ring finger protein 32): located in, IDA PMID:11890671
- SQSTM1 (sequestosome 1): is active in, IBA | located in, IEA
- TRIM37 (tripartite motif containing 37): is active in, IBA | located in, IDA PMID:15885686
- UBD (ubiquitin like modifier D): located in, IDA PMID:19033385
- UBQLN1 (ubiquilin 1): located in, IDA PMID:16159959; IDA PMID:21143716

GO term: aggresome
An inclusion body formed by dynein-dependent retrograde transport of an aggregated protein on microtubules.
Identifier: GO:0016235
Parent terms: is a inclusion body
